Organism: Canis lupus familiaris
Source: Gene Ontology annotations
Aspect: molecular function
Evidence codes: IEA electronic annotation

Genes annotated directly (1):
- C3 (complement C3): enables, IEA

GO term: C5L2 anaphylatoxin chemotactic receptor binding
Binding to a C5L2 anaphylatoxin chemotactic receptor.
Identifier: GO:0031715
Parent terms: is a C5a anaphylatoxin chemotactic receptor binding
